GOBP_POSITIVE_REGULATION_OF_CELLULAR_RESPONSE_TO_TRANSFORMING_GROWTH_FACTOR_BETA_STIMULUS
Homo sapiens, MSigDB 2026.2.Hs, GO biological process

positive regulation of cellular response to transforming growth factor beta stimulus

Exact source: GO:1903846

Members (32):
CREBBP CDKN1C TGFBR3 MIR21 GIPC1 GOT1 SDCBP SNW1 CDKN2B FLCN HIPK2 CITED1 NRROS MYOCD MIR30B TWSG1 RNF111 TSC22D1 ADISSP MEN1 LRG1 TGFB1I1 THBS1 HSP90AB1 ZEB2
EP300 STK11 SMAD4 ING2 SLC2A10 CITED2 FERMT1
